JUND CH12.LX mm9
Mus musculus, Enrichr library ENCODE TF ChIP-seq 2015

Set type: target genes near binding peaks of a transcription factor in ChIP experiments
Resource: http://genome.ucsc.edu/ENCODE/downloads.html

Genes (1453):
Grxcr1, Rhoa, Gm4832, Cxcl10, Ifi202b, Il2rg, Stk32a, Siah3, Men1, Abi1, Ppip5k2, Pole, Man2a1, Tmem65, H2bc26, Smarce1, A730043L09Rik, 4930473O22Rik, Lat2, A4galt, G530011O06Rik, Igfbp2, Zar1l, Gtf3c5, Ppp2r2d,
Cpsf3, Mir5113, Sp3, Zfp959, Klf10, Nufip1, Bltp1, Zfp874a, Rpf1, Cd274, Vps51, 5930438M14Rik, Baiap3, Rbm47, Egln2, Tcta, Uck1, 4833418N02Rik, Ubl7, Snord42a, Fgd2, Optn, Eno3, Bag6, Zcchc13,
Rpl26, Cdk7, Ptprc, Atp6v1g2, Snord52, Rabgap1l, Kdm4d, Tnf, Zfp593, Gas7, Dennd1c, Ccr1l1, 3830408C21Rik, Gm12250, Gatm, Mir10b, Mbtd1, Glo1, Atf6, Camk2a, Rpl36al, AW146154, Trim69, Pdxdc1, Btg2,
Oxsm, Aif1, Dusp8, Amdhd1, Plcd3, Blcap, Tbcc, 1110020A21Rik, Rph3a, Rnf183, Zbtb11, Smg6, Tbl3, Socs5, Rab3b, Dusp14, Gtf2a1, Vars1, Dgkg, Ctdnep1, Kat14, Etnppl, Vps52, Cmss1, Gm5643,
Ank2, AA465934, Cuta, Lag3, Gm4827, Gemin6, Cyren, Rhoq, Gpr174, H2-Q9, Mir5129, Slc25a39, Birc6, Igtp, Eml4, Zfp945, Nudt18, Rab11b, Sostdc1, Arl8b, Gm6936, Btnl1, Rpl23a, Txnl4b, 1700064M15Rik,
Vps25, Tinagl1, Cdk14, Cdip1, Clic1, Wfdc21, Pou2f2, Batf3, Cstl1, Adam19, Saa1, Prnp, C3ar1, Ftdc2, Tial1, Masp2, Sbds, 4632427E13Rik, Zmynd11, Dagla, Zfp619, Cnpy3, Slc4a2, Slc2a4rg-ps, Tmub2,
Msh5, Slc20a2, Klhl15, Nphp1, Bicral, H2-Aa, Plau, Zc3h4, Ociad1, Traf7, Cars2, Coro6, Sytl1, Ckap4, Igsf10, Spdya, Dhx33, Abca14, Ezr, Hmgb2, Gnai1, Kat2b, Cdcp2, AU019990, Wdr44,
Cd300lg, Pou2af1, Tiprl, Peak1, Vps37c, Phf11a, Usp25, Gnaz, Prcd, Otos, Gpr65, Tchhl1, 5830418P13Rik, Agpat4, Nlrx1, 5430402O13Rik, Qser1, Il12b, Zkscan1, Gm5134, Tug1, Gcdh, 1700027J07Rik, Stk40, Tapbp,
Mcoln3, Snora20, Aspm, Runx1, Dthd1, Dnai3, Yju2, Snord68, C920009B18Rik, Gimap4, Sars1, Rbm25, Mir21a, 9430038I01Rik, Gbp2, Brwd3, Cwh43, Zmynd8, Gtf2f1, Clpx, St8sia6, Blk, Kif5c, Sec16b, Krt7,
Slc25a51, Sft2d2, Etohd2, 4930554C24Rik, H2-T24, Ss18l2, Napsa, Diaph3, I730030J21Rik, Stx11, Pard6g, Tmem242, Itpripl1, Rps18, Gab3, Eftud2, Camk2d, Galnt1, Brd2, Got2, Dcaf1, Chek2, Srgn, Ppp1r15b, Sos1,
Ercc1, Mcrip1, Atp5mf, Haao, Cbarp, Ppp1r11, Myl6, Rab30, Ppm1b, Gm7904, Nup58, Prss41, Iqgap3, Gstt3, Kbtbd7, Ormdl3, Cdkl4, Unk, Ssc5d, Tecpr2, Aaas, Med29, Runx3, Nubpl, Arhgap19,
Nrarp, Ubap1, Mapk1ip1, Snord42b, Il10, Rpl38, Riok2, Slc43a3, Khsrp, Srr, Gin1, Clic4, Smg5, Tmpo, Atp2a3, Rhob, Ubald2, Adap1, Ube4a, Ppm1m, Foxo3, 2010204K13Rik, Gfral, Tmed3, Ccr1,
Txnrd1, H2-K1, Btn2a2, Eif2d, Adgre1, Zfp106, Blnk, Gns, Cfap96, 2210417A02Rik, Pot1a, Spcs3, Spag9, 4930444M15Rik, Dclre1a, Sec11c, Heca, Clstn3, Ankrd40, Ktn1, Ufsp2, Mrps18b, Cdh6, 2810403D21Rik, Ctnnal1,
Gm19510, Sdhaf2, BC024978, Zgrf1, Zfp677, Tmem140, Thoc6, Mad2l1bp, Rnps1, Ccr5, Zbtb11os1, Pknox1, Anks1, Fam124b, Tyw1, Ndfip1, Tap2, Arpc1b, Zfp458, Mapk8ip3, Esrra, Defb2, Cxcr5, Sh2b3, H1f8,
Rrm2, Prmt2ip, Rad18, Paf1, Ing5, Vps54, Clk4, Gm15772, Atrnl1, Zfp426, Phyh, Itga4, Snapc5, Zfp868, Sash3, Iars2, Pfn1, Dctn3, Arl5a, Ppig, Dolk, Snx20, Nckap1, Rorb, Alpl,
Pik3r6, Elob, Rcc2, Glt28d2, Utp18, A930024E05Rik, Aggf1, Igsf8, Cul3, Cdh17, H2-Eb1, Ly96, Lpin2, Itfg1, Mx1, Clec1a, Ticam1, Tk1, Arfgap1, Ubxn4, Sh3gl1, 4930449E18Rik, Nt5dc3, Slc35a4, Cass4,
1700028B04Rik, Ddr1, Cwc15, Susd6, Dnaja2, Cd74, 2310061I04Rik, H2ac11, C9orf72, Lyzl1, Zfp953, Ddo, Rsph3b, Crebzf, Ptpn1, Prkce, Trim16, A930003A15Rik, Dtymk, Nfkbil1, Trp53cor1, 4930578M01Rik, Wdfy2, H2-Q4, Becn1,
Sec23b, Rfx7, BC049762, Traf1, Mir5130, H4c9, Sapcd1, Tinf2, 1810010H24Rik, Ing4, Fanci, Esyt3, Hoxd4, Fas, Gm1976, Lpxn, Snora69, Ccdc38, Gm9926, Tmem151b, Dapk3, Uty, Entpd5, Tlr12, Hbb-b1,
Suco, Cinp, Spire2, Plek, Braf, 2310033P09Rik, Plpp1, Lsp1, Fam167b, Ciao3, Afg3l1, Zeb2os, 4930506C21Rik, Atp2c1, Adpgk, Mir491, Ap2b1, Nudt3, Prrg4, Bltp3b, Acads, Alyref2, Zfp667, Pdhb, St7,
H2-DMb2, Kifc1, Gm10549, Zfp811, Slfn10, Hcst, Oard1, Dhrs7b, Gm6634, Jun, Setd2, Clasp2, Tnfrsf8, Rnf149, Chd3, Cobll1, Nrep, H4c16, Ltb, Mnt, S1pr1, Gcg, Cox14, Mpp2, 1810024B03Rik,
Mri1, Fam117b, Gpr18, Lmf1, Pigv, Zfp672, Susd3, Rubcnl, Mgmt, Ppp2r5b, Dync1li1, Map3k19, Ppp2r1a, Pik3r3, Hivep1, Itsn1, Slfn2, Dab2, AI115009, Mir1894, Xpo1, Rbl2, Gm5105, Gpr34, Dusp16,
Gm2109, Rpl39l, Nemp1, Gars1, Smap1, Zfp763, Fhip2b, Rad23a, Aftph, Wdr95, Tspyl1, Syngr2, Vamp2, Bin2, C78339, Creb5, Morrbid, Ccdc180, Ccdc122, Dusp10, Mcm6, H2-M3, Ppp1r21, Tceal9, Cetn4,
Armcx6, Bsdc1, Flacc1, Gpx3, Pigh, Ccr6, Aim2, Slfnlnc, Arid4b, Skida1, Ociad2, 1110038B12Rik, Creb1, G6pdx, Timd4, Myh2, Adtrp, Snrnp200, Esco2, Ypel5, Stard4, Zfp740, Add1, Echdc3, Sntb2,
T2, Pxmp2, 4921536K21Rik, Slc35d1, Ubxn11, Zfp948, Pcdhga2, Virma, Rpa2, Casp4, Bcl2a1d, Fam133b, Mir3471-1, D630045J12Rik, Vasp, Cpsf7, 4930509E16Rik, Evi2b, Nop58, Slco5a1, Prc1, Lsm2, Arhgap11a, Faim2, Nos2,
Cd69, Usp17lb, Nckipsd, Ywhah, Cldn34b2, Erich1, Yeats4, Sdc4, Jpt2, Nrl, Wdr62, Kif13b, Dlk2, Slc25a44, Phf10, Gm6455, Lamc1, Trafd1, Bnip1, Ptk2, Niban1, Slc25a19, Wdr43, Tle6, Mxra8,
Arpc2, Il6ra, H4c1, Limd1, Skil, Sesn2, Gapvd1, P2ry10b, Aurkb, Ppp4r1, Pex7, Helz2, Slfn3, 9330117O12Rik, Cd70, Lrp10, Tbp, Calm3, Sec24d, Tnfrsf13b, Ncor1, Atp7a, Dock4, Pcgf5, Clpp,
Ap5m1, Nt5e, Mpzl3, Slamf8, Nup188, 2810454H06Rik, Snora70, Sirt6, 4933433G15Rik, Slamf6, Zmat3, Pafah1b2, 1700047M11Rik, Tlr3, Atp6v0e, 5031425E22Rik, Gpr137c, Or9q1, Psma5, Coro7, Jazf1, Metap1, Pom121, Mettl17, Lacc1,
Tbc1d15, Dusp22, Thumpd3, Zfp846, Taco1, Tanc2, Fam89a, Rab11fip4os2, Timm22, Tmem183a, Snai1, Trpv2, Usp28, Osgin2, Cdc42, Septin7, Fbxo11, Ly9, Tlr4, Csgalnact1, Fblim1, Rbbp7, Kctd12, Zfand2a, Phf11b,
Csf2ra, Fam98a, Dync2li1, Ptpn22, Higd2a, Ifnlr1, Mir3109, Gm7367, H3c6, Ca13, N4bp2l1, Mdc1, Morn2, Ptch1, Nfkbie, Dhx38, Spryd4, Lactbl1, Jak2, Aptx, Ubb, Krtap3-2, Phf6, Notch1, Agbl2,
Psmb1, Meikin, Nudcd2, Srbd1, Pik3cg, Rnf167, Thtpa, Lrrtm2, Il15ra, Armc5, Fank1, Gm7854, Clec4b2, Ly6g6c, Cep120, Faim, Lgals1, Fgd3, Pik3ip1, Ccr4, Cd53, Fcgr4, Tdg-ps2, Tlcd1, Tmem71,
Elp5, E030011O05Rik, Nde1, Larp7, Gpr19, LOC106740, Atp5f1d, Snx11, Bcl10, Trim29, Tubgcp6, Furin, 2310001H17Rik, Itgb1, 1600014C23Rik, Hbb-b2, Cggbp1, H2-D1, Ch25h, Baz2b, Wdr45, Nfya, Dynlt4, Bud31, Gnai3,
Myo1h, Bco2, Letm2, Fer, Cul5, Psd4, Gimap5, Dmrtb1, Creb3l2, Smco2, Zfp335, Hcfc1r1, Cldn4, Tvp23b, Bmp8b, Nqo2, Bloc1s6, 4930543E12Rik, Lsm14a, D330041H03Rik, Pdap1, Afmid, Micos13, Calhm5, Ttc7,
Fcgr2b, Amn1, Ccdc80, Ttc4, Kbtbd11, Rab26os, Sh2d1b1, Slc25a45, Ykt6, Vmo1, Rad51c, Ift140, Napa, H4c14, Psmb8, Entpd1, 4930429B21Rik, Platr7, Kifc5b, Slc6a12, Eps15, Cntrl, Btf3l4, Ier2, Gpr82,
Tlr9, Rassf2, Mirt1, Nubp2, Tmem101, Map3k4, Gm6644, Atp6ap2, Mrtfa, Dleu2, Cdkn1a, Arid3b, Nek8, Lpin1, Tank, Cblc, Zfp1006, Spata17, D930020B18Rik, Bbx, Smim3, Synpo, Gbp5, Odad4, Cenpq,
Eif4e3, Tnfaip1, Rasgrp3, Cryzl1, Tubb5, Nf1, Itgax, Akr1b1, Rufy1, Dtd1, Wsb1, Enpp5, H1f1, Cd180, Mlst8, Cic, Tmem128, Rnf157, Gpr171, Mt3, Btaf1, Pik3ca, Mrpl58, Thada, Mgat2,
Trim39, Glipr1, Mettl28, Nlrp1b, Ccr3, Snx16, Ankrd55, Mxd1, Castor2, Adnp2, Rrp8, Ankrd34c, Bhlhe40, Bspry, Pot1b, Coq8b, Lpcat3, Xrcc5, Tex14, Fhip1b, Eif2ak4, Coq7, Btbd9, Bnip2, Sh3bp5l,
Zfp119a, Irf4, Tmem184b, Tirap, Dusp2, Ndufb6, Zfp593os, Ubd, Kcnq1ot1, Gtpbp2, Rpl7l1, Luc7l2, Zfp273, Nars1, Ift172, Rhoj, Sipa1l1, Lrrfip2, Cnih4, Zfp869, U2af1, Dhx30, Hc, Urm1, Atp6v0c,
Ak5, Ctla4, Zfp384, Trim12a, Arf1, Cipc, Mapk6, Tmem192, Atp6v0c-ps2, Chmp1b2, Tnfsf14, Rps6kl1, Apcs, Pcdhb10, Ccdc50, Kif23, Hmg20a, Clint1, Camkmt, Rab40b, Mettl21a, Irag2, Ninj2, Sap30bp, Akap13,
Ylpm1, Ankk1, St3gal1, Nhlrc2, Gm10510, Taf11, Il15, 0610040F04Rik, AI504432, Gja1, Hspa1b, Tet2, 3300005D01Rik, Rpl10, Psmd11, Tpd52l2, Rpl13, Snora64, Gm4278, Acox3, Zbtb10, Gm3716, Scrn1, P2ry13, Zfp84,
Scn2a, Cybb, Litaf, Supt3, Dhx32, Wdfy4, 4930520O04Rik, Ing3, Speer9-ps1, Plscr1, Ccr9, Ttc1, Gm10052, Gstt4, Tubb3, Polr2m, H2-DMb1, Abhd16a, Rnu11, Mrps22, Hmmr, Jund, Slc46a3, Lmo4, D030047H15Rik,
Dubr, Armcx5, Evi2a, 5031425F14Rik, Bivm, Gm10804, Paip1, Ripor2, Ddx3y, Slfn1, Rccd1, Klrb1c, 4930546K05Rik, Amfr, L2hgdh, Cct6b, Cyp4f41-ps, Ola1, Mir9-2, Srpk3, Rps9, Rnft1, Pdcd1, Ppan, Crppa,
Cd5l, Tbc1d25, Gm16386, Shcbp1, AI316807, Atad1, 4732491K20Rik, Ugt1a6a, Clec4n, Meiob, Clip4, L3mbtl3, P2ry12, Psmd8, Zfp51, Rab35, Klf11, Ncaph, BC051142, Fut8, Zfp874b, Cpd, Morf4l1-ps1, Lrrc25, Csf1,
U05342, Treml2, Smim5, Prpsap1, Pcdh17, Naa20, Zmym4, P4hb, Iscu, Phf11d, Ubr2, Prepl, Cand2, Ehd1, Cntd1, Osgepl1, Mtrf1l, Or5k8, Zbtb32, A930015D03Rik, Morc2a, Slc1a5, Fez2, Ebi3, Ypel4,
Ankrd24, Amn, Mgat4a, A130010J15Rik, Rbm27, Mmut, Daam1, H2-Q7, Tdg, Glrx, Dhx57, Alpk2, Slc1a4, Hsp90ab1, Dkkl1, Nemf, Zfp598, Zfp764l1, Zfp53, C7, Fbxo40, Axin2, Prrc2a, Vim, Cngb3,
Prex1, Mrpl3, Herpud1, Trim2, Fahd2a, Mcm5, Lrch3, Rlbp1, Fam43a, Atp13a3, Macir, Gbp6, Lbh, Tgif1, Milr1, Rnase13, Trp63, Usp40, 1700122O11Rik, Recql5, Elovl5, Rab10os, 9530082P21Rik, Dmac2l, 1700063D05Rik,
Necap1, 4930432J09Rik, Rnf19b, 1700009J07Rik, Zfp36l1, Scarb2, Bid, 4930428O21Rik, Gm4861, Cfap210, Plekhh2, Malt1, Shld1, 4930483J18Rik, Bbs12, Pgp, Polr1h, Dnaaf19, Zfp229, Ube2v1, Aspa, Mir22hg, Hoxc6, Mnd1, Trhr2,
Cyp20a1, Pgap6, Ankrd54, Mir5122, Scand1, Cabcoco1, 6530411M01Rik, Sat1, Gm1968, Trib1, Scarna8, Zfp472, Ifi27l2a, Zfp160, 1700030A11Rik, Gm15133, Fbxl19, Mybph, Zfp710, Usp44, Zfp983, Hnrnpm, 1700044K03Rik, Dpy19l4, Sh2d4b,
Pet117, Hps6, Ccdc6, Actr1b, Rab3gap2, Ctse, Kdm4b, Pipox, Gbp3, Ttll7, Pdxk-ps, Scarb1, Atp2b4, Armc7, Gbp7, Il21, Klrb1b, 1700025M24Rik, Kmt2e, 4933432I03Rik, Erlin1, H2-L, Slc38a7, 4933405E24Rik, Cd40,
Xrn2, Pacsin1, Csn3, Mrpl16, Zfp219, Il2ra, Zfp563, Cd52, Ppp1r10, Adamts6, Lgals8, Selplg, Spag11a, Dvl1, Gprasp1, Tnfsf8, Hnrnpa1, Scpep1, Jpt1, Fbxw11, Xbp1, Scyl2, Sesn3, Kdm2b, Zfp639,
Zfand5, Uqcc2, Atp6v0a1, Fli1, Naalad2, Nop16, Hpcal1, Asb4, Srp19, Ptprs, Aebp2, Grn, 9130230L23Rik, H2-Ab1, Dpy30, Pdcl3, Ifi44, Pim1, Tyw2, H2bc11, Phkb, Slc13a1, Rps4x, Stat3, Cmas,
Bambi-ps1, Tnrc18, Utrn, Snrpa, Cycs, Ell3, Ehd3, Txndc12, Btbd19, Ccdc15, Kdm5d, Fam89b, Dynlt1b, Gm4013, Casp1, Zfp696, Wdr24, 1110006O24Rik, Slc9a1, Gm19705, Ms4a1, Tcea2, Adora3, Pold4, Pycr1,
Rchy1, Gm19897, Fance, Tubb6, Pmepa1, Vangl2, Cdcp1, Zwint, Btk, Chit1, Tbce, Gpatch2, Spred2, Arf6, Snx32, Fdxr, Shkbp1, Snord4a, Kynu, Btbd2, Als2, Tex36, Ctps2, Zfp830, Gm6525,
H2ac25, Zfp52, Cyfip2, Bbc3, Vav1, Banp, Clcn4, Snrpc, Gpr132, Cdhr5, Dhx16, Zbtb21, Map4k3, Il4, Cox7c-ps1, Polr1has, Clec2i, Il21r, Epcam, Ankrd13c, Ccdc43, Gadd45g, Phospho2, Garin1a, Postn,
Zfp277, Inip, Nr1d1, Dennd2d, Cbx5, Exoc5, Cd3e, Brf2, Mpp4, Ift20, Psors1c2, Bbof1, Igf2r, Inf2, Ggps1, Arhgdib, Lemd3, Pinx1, Gm3219, BC035044, Snx30, Casp7, Tcp11x2, Npm3-ps1, Tcf25,
Zfp457, Gm10389, Dusp1, Spsb3, Kif2a, Zpbp2, Slc25a11, Ugt1a10, Isca1, Gca, Mcl1, Gpalpp1, Rab44, Nme1, Hexim2, Atg16l2, Ubc, Sct, Sqstm1, Slc35b2, F12, Flot1, Exoc6, Hdgfl2, Irf1,
Neil2, Acbd4, Rgs2, Txndc16, Grk2, Hilpda, Snx9, 4930542C21Rik, Mcoln2, Unc119b, Spty2d1, Pcdh12, Leng8, Ndufb10, Sectm1a, Dock2, Ankrd33b, Htt, Hmces, Gm12886, Epb41, Ly75, Adamts13, Myo1e, Cdk5,
Ehbp1l1, Thap6, H2-DMa, Neat1, Bcor, Tm9sf4, Naf1, Iars1, F9, 9330175E14Rik, Sft2d1, Zfp91, Brip1, Plp2, Taf7l, 1700056E22Rik, Zfand3, 1700003F12Rik, Poglut2, Pelp1, Pon2, Hoxb8, Cramp1, Il12rb1, Mmp27,
H2-Eb2, Pkn2, 1300002E11Rik, Rab11fip1, Eif5, Dusp18, Sp140l1, Cnbd2, Sgcd, Ensa, Sec63, Ssh2, Elf4, Tmem154, Tmem62, Hscb, Lime1, H2-K2, Ikzf3, Itgb1bp1, Scamp2, Eif4enif1, Ier3, H3c1, Rdm1,
Coa3, Gtf2h4, Apbb3
